Compound: PD231626
Species: Homo sapiens
Database: Probes & Drugs

Targets (7):
- CYP1A2 (cytochrome P450 family 1 subfamily A member 2): biochemical pActivity 4.85
- CYP2C19 (cytochrome P450 family 2 subfamily C member 19): biochemical pActivity 5.0
- CYP2C9 (cytochrome P450 family 2 subfamily C member 9): biochemical pActivity 5.45
- CYP2D6 (cytochrome P450 family 2 subfamily D member 6 (gene/pseudogene)): biochemical pActivity 4.7
- CYP3A4 (cytochrome P450 family 3 subfamily A member 4): biochemical pActivity 4.7
- FTL (ferritin light chain): biochemical pActivity 4.85
- GAA (alpha glucosidase): biochemical pActivity 5.5
